Organism: Mus musculus
Source: MSigDB 2026.2.Mm, GO molecular function

Members (25):
- Acox2 (acyl-Coenzyme A oxidase 2, branched chain)
- Aox1 (aldehyde oxidase 1)
- Aox2 (aldehyde oxidase 2)
- Aox3 (aldehyde oxidase 3)
- Cox15 (cytochrome c oxidase assembly protein 15)
- Cyp1a2 (cytochrome P450, family 1, subfamily a, polypeptide 2)
- Cyp2c29 (cytochrome P450, family 2, subfamily c, polypeptide 29)
- Cyp2c37 (cytochrome P450, family 2. subfamily c, polypeptide 37)
- Cyp2c38 (cytochrome P450, family 2, subfamily c, polypeptide 38)
- Cyp2c39 (cytochrome P450, family 2, subfamily c, polypeptide 39)
- Cyp2c40 (cytochrome P450, family 2, subfamily c, polypeptide 40)
- Cyp2c50 (cytochrome P450, family 2, subfamily c, polypeptide 50)
- Cyp2c54 (cytochrome P450, family 2, subfamily c, polypeptide 54)
- Cyp2c65 (cytochrome P450, family 2, subfamily c, polypeptide 65)
- Cyp2c66 (cytochrome P450, family 2, subfamily c, polypeptide 66)
- Cyp2c67 (cytochrome P450, family 2, subfamily c, polypeptide 67)
- Cyp2c68 (cytochrome P450, family 2, subfamily c, polypeptide 68)
- Cyp2c69 (cytochrome P450, family 2, subfamily c, polypeptide 69)
- Cyp3a13 (cytochrome P450, family 3, subfamily a, polypeptide 13)
- Rrm1 (ribonucleotide reductase M1)
- Rrm2 (ribonucleotide reductase M2)
- Rrm2b (ribonucleotide reductase M2 B (TP53 inducible))
- Vkorc1 (vitamin K epoxide reductase complex, subunit 1)
- Vkorc1l1 (vitamin K epoxide reductase complex, subunit 1-like 1)
- Xdh (xanthine dehydrogenase)

Set: GOMF_OXIDOREDUCTASE_ACTIVITY_ACTING_ON_CH_OR_CH2_GROUPS
oxidoreductase activity, acting on CH or CH2 groups
Exact source: GO:0016725
